CORPUS CALLOSUM, AGENESIS OF, WITH FACIAL ANOMALIES AND CEREBELLAR ATAXIA
Homo sapiens, Rat Genome Database disease ontology annotations

Identifier: DOID:9006921
Synonyms: agenesis of the corpus callosum with facial anomalies and cerebellar ataxia; BIRK-FLUSSER SYNDROME; CCAFCA; FINE-FLUSSER SYNDROME; FRMD4A-RELATED CONDITION; SEVERE INTELLECTUAL DISABILITY-CORPUS CALLOSUM AGENESIS-FACIAL DYSMORPHISM-CEREBELLAR ATAXIA SYNDROME
Parent terms: is a cerebellar ataxia; is a Agenesis of Corpus Callosum; is a Craniofacial Abnormalities
Evidence codes: IAGP association of genotype and phenotype

Genes annotated directly (1):
- FRMD4A (FERM domain containing 4A): IAGP from ClinVar; IAGP from OMIM; IAGP from ClinVar PMID:25741868; 1 more
